microRNA set: Hunk
Species: Mus musculus
Database: miEAA, NPInter mature

microRNAs (4):
mmu-miR-455-3p, mmu-miR-26b-3p, mmu-miR-324-3p, mmu-miR-1224-5p
